positive regulation of endothelial cell chemotaxis
Bos taurus, Gene Ontology annotations

Any process that activates or increases the frequency, rate or extent of endothelial cell chemotaxis.

Identifier: GO:2001028
Parent terms: is a positive regulation of endothelial cell migration; is a positive regulation of chemotaxis; is a regulation of endothelial cell chemotaxis
Regulates: positively regulates endothelial cell chemotaxis
Child terms with annotated genes: positive regulation of endothelial cell chemotaxis to fibroblast growth factor (3)
Aspect: biological process
Evidence codes: IEA electronic annotation; ISS sequence or structural similarity

Genes annotated directly (1):
- MET (MET proto-oncogene, receptor tyrosine kinase): involved in, ISS; IEA

Genes annotated directly: involved in, IEA (8):
SMOC2, HSPB1, PRKD1, PRKD2, KDR, P2RX4, FGF2, LGMN

Further genes annotated to more specific terms (2):
- FGF18 (fibroblast growth factor 18)
- FGF16 (fibroblast growth factor 16)
